MEF2A
Homo sapiens, Harmonizome dataset MotifMap Predicted Transcription Factor Targets

myocyte enhancer factor 2A. The protein encoded by this gene is a DNA-binding transcription factor that activates many muscle-specific, growth factor-induced, and stress-induced genes. The encoded protein can act as a homodimer or as a heterodimer and is involved in several cellular processes, including muscle development, neuronal differentiation, cell growth control, and apoptosis. Defects in this gene could be a cause of autosomal dominant coronary artery disease 1 with myocardial infarction (ADCAD1). Several transcript variants encoding different isoforms have been found for this gene.[provided by RefSeq, Jan 2010] (NCBI Entrez Gene Database, 4205)

Set type: transcription factor
Association: target gene-transcription factor associations predicted using known transcription factor binding site motifs
Measurement: association by computational motif search

Genes (59):
FRMPD1, ACSL6, HJV, TRIM47, CRTAP, DPF3, MYH7B, NR4A3, EXOC6, IL10, SSPN, CPNE2, MAST4, ORC5, TNNC1, YJEFN3, WWC1, LRRC8C, OSBPL9, JMJD1C, MAP7D1, RIPOR1, MGC20647, TSPAN1, LOC728637,
CELSR3, SLN, KCNJ9, PLXND1, CKMT2, LSMEM2, NAMA, ATP6V0CP3, PLCE1, ARID5B, SNORD1B, PHKA2, ESR1, BNC2, RGS3, KCNN1, CACNA2D3, LMO7, SERGEF, MYL1, MIR4505, CHKB, TMOD1, OXR1, SLC2A4,
LIMCH1, SPEG, ADRA1A, ARHGAP10, MIR592, NDP, NOSTRIN, MIR129-2, MIR4318
